# RNA polymerase binding

Organism: Schizosaccharomyces pombe
Source: Gene Ontology annotations
Aspect: molecular function
Evidence codes: IEA electronic annotation

Binding to an RNA polymerase molecule or complex.

Genes annotated directly (1):
- dre4 (splicing-associated factor Dre4): enables, IEA

Further genes annotated to more specific terms (16):
rhn1, ceg1, cdc73, tpr1, seb1, pct1, leo1, rtr1, maf1, spt4, pcf11, tfa2, tfg1, SPOM_SPAC1B3.02C, paf1, prf1

Identifier: GO:0070063
Parent terms: is a enzyme binding
Child terms with annotated genes: RNA polymerase core enzyme binding (16)
